Organism: Homo sapiens
Source: Harmonizome dataset CCLE Cell Line Gene Expression Profiles
Set type: cell line
Association: gene-cell line associations by differential expression of gene across cell lines
Measurement: gene expression by microarray

High expression (471):
MTTP, A1CF, HAMP, GLUD2, B3GNT1, ADORA2A-AS1, TERB2, F13B, SLC22A9, AKR1D1, HPX, PCAT4, ANGPTL3, CLP1, AFP, ZCCHC4, SCFD1, NUBPL, PLG, KLB, RPS6KA3, SELENOH, GAMT, MED19, SDHAF2,
ZNF852, PC, G2E3, LIN28B, DPP3, CCS, AMBP, YIF1A, BLTP3B, ARHGAP5, RCE1, PRPF19, C5, ATP2B2, PPP1R3A, UCP1, ARG1, MATN3, STRN3, VWCE, HEATR5A, EBP, SLC35D2, HCN4, PGM3,
USP46, TMEM37, GGCX, ZDHHC5, SURF4, CPB2, TTR, HECTD1, MRPL11, EPB41L5, SLC17A8, GAS2L3, SLC29A2, DTD2, CHST13, F10, TMEM86B, TF, FAM151A, KNG1, SLC13A5, SULT2A1, ELP1, SULT1C4, BRMS1,
FGB, PROZ, ABCG8, HJV, PROM1, FETUB, PHPT1, SERPING1, PCSK6, CFH, RAB1A, SELENOP, ITIH2, MBL2, HGD, SLC30A10, PAQR9, SERPINF2, AGXT2, GLTPD2, VTN, NIPSNAP1, RGN, CPN2, SLC39A14,
TAFA4, CIDEB, DUSP9, PON1, ABCC6, C11orf24, BORCS8, ALB, APOA1, HPR, GRM3, GPC3, ORM2, APOB, BMP2, SLC43A1, ANAPC4, VPS54, TMEM141, MASP1, PROC, APOA2, ASGR2, A2M, IGSF1,
EPO, SERPINC1, AHSG, C8A, SERPIND1, SLC17A2, FGA, HABP2, MYL7, OSBP, LYVE1, SPINK1, DPH3, LIPC, CCDC86, SLC35A2, RAB1B, ABCD3, HRG, TRIM24, ZNF670, C8B, LGR4, NAT8, CFHR2,
AFM, SLC25A18, APOC3, IL9, AGTR1, PLA2G12B, NADK2, ORM1, H1-1, C6, CHKA, HP, TM4SF5, CYP26B1, TMX2, AP4S1, SERPINA4, RBP4, CYP3A7, KDM2A, SFXN5, DLAT, ONECUT1, SERPINA5, IGDCC3,
SPATA45, MVD, APOH, ACTA1, PAH, CER1, LGSN, GCNT4, ICA1L, AMT, PRKD1, RARS2, SOAT2, APOM, ARSL, PCDHB3, LECT2, CAPN7, ADH6, HHEX, FOXA3, GATM, TCIM, DHCR7, F7,
F2, ASGR1, GC, ABCG5, BHMT, CA5A, CEP76, LOC389332, SERPINA1, FGG, ABCA11P, LIN7A, AQP10, C2orf72, ACSS3, OTC, LOC100507389, SERPINA6, ADGRD1, WDR72, PPP1CA, FURIN, XYLB, RBP5, FGL1,
SLC19A3, STBD1, CREB3L3, RBP2, NAALAD2, KDM6A, NFE2L2, ENPP1, FADS2, HNMT, GLUD1, NR5A2, BRDT, MBNL3, TOP6BL, KMT5B, SLC7A10, ACAA1, TMEM140, PANK3, ELMOD2, ACTRT3, ZBTB5, MAOB, FBXL21P,
SERPINA10, SLC6A19, DNAJC25, CCR6, FMO1, SLC5A9, FAM47A, ALDH8A1, THBS4, TACC1, DGAT2, SHANK2, GNAT2, FZD5, DDB1, SMARCA1, AGT, VNN3P, UGT2B4, GBA3, FGFR4, AGPS, SPTLC3, GABRB1, C4BPA,
DCHS2, HMGCS1, GYG2, RAD9A, GZMK, SLC29A3, SLC38A3, NPPB, FABP1, ACAT2, PI4K2B, ACADSB, APOE, TLE1, GLYCTK, TCAIM, UBD, BAG4, CEMIP2, NCAPG, CYP19A1, HSD17B11, LRRC63, ARID3A, MSMO1,
LRPAP1, LRIG3, TMED5, TOMM5, CCL20, ZNF444, MST1L, ITIH1, TMEM109, FEN1, GABRG1, CCDC68, FGFR3, ACTN3, ADGRA3, PQBP1, FLRT3, PDE3A, ACADL, CLU, KIF1C, ZIC1, VSNL1, FGF19, CLEC2L,
YTHDF3, PROS1, APOC1, SLC2A8, DAO, LINC00261, DNAJC22, PRKAA1, HIC2, RHBG, MIA2, SLC38A4, ALDH1A1, SMIM20, ACVR2A, ZNF764, EXOC3L4, MORF4L1, CCDC150, GPKOW, CHST9, CDH9, COCH, THOC5, SGMS1,
PAK5, CSPP1, MGC12916, ZNF124, SEC13, DIP2B, PSME4, UMOD, LIN7C, LOC100506713, LEAP2, MAN1A1, RELN, SERPINF1, NR1H4, GZF1, PROX1, CLDN6, PLD1, SMAD6, PLPPR1, SLC17A1, CRISP2, H3C3, EFCAB12,
MEP1A, RBBP9, PURG, LOC100505985, MAP2K4, LINC00189, MPC2, ST7-AS2, DYNC1LI1, TAB3, ADH1B, PLPP5, SLC2A2, DCAF4L2, KCNJ8, KRT222, KANK4, ABCA1, DACT2, GATA4, SLCO4C1, DLK1, REEP6, CLCN5, LOC100506827,
SLC39A5, PTP4A1, DYNLT5, MUC15, SLC51B, SARDH, MPPE1, RGS3, WRN, EEF1A1, TIMM17B, MRPL30, SCN9A, COL2A1, RPS6KB2, RAB8B, ATP2B1, TMEM258, TMEM31, AGMAT, HMGCR, PCDH17, LINC02905, ISX, IL1RAP,
MAB21L2, SYTL5, MMD, C2, ZBED11, C1orf115, CEBPA, LVRN, H2BC9, ZNF281, NDUFS8, FRAT2, MT1M, HIGD1A, CCDC141, TEX15, MTFR1, EXOSC3, LOC400940, NPC1L1, LETM1, SKP2, CMTM8, MORC2-AS1, HNF4A,
H3C1, F5, CRLS1, SLC6A4, SLC7A2, CDO1, ACOX3, EDF1, SERPINA7, GABRA2, ELOVL2, MST1, PATL1, GAS2, NDUFAF5, MGST2, DCDC1, H2BC6, NME6, GSTO1, DCUN1D4

Low expression (338):
ALAS2, PFKP, ANKRD33, ZMIZ2, LOC100505622, CHM, SLC25A12, GGN, CCND3, OCIAD1, MBOAT2, GIMAP8, CXCR2, FAM53B, FAM120C, BRWD3, FRMD1, INSM2, HLA-DRB6, RLIM, AQP2, CCM2L, NECTIN4, INGX, FNDC11,
DUOX1, S100A8, COQ8B, ELOA, CCDC146, RRAGB, LGR6, PRPS2, TNP1, ANGPTL7, EZH1, LILRP2, PCDHB9, TMEM185A, GPR173, PPP2R5A, SOX18, IDUA, KCNJ1, CPO, APOOL, GRIK1-AS1, SP7, PURB, NOTCH4,
PRDM8, TMEM229B, PBDC1, SPTLC2, TAFAZZIN, LYPD5, DNAJC27, PLCZ1, FAR1, ADCK2, PRELID3B, GPR85, GNRH2, UPRT, BTBD9, SNAI3, SLC9A5, MMP17, CNPPD1, LUZP2, CHST4, PFN4, ABR, PKP1, ATP7A,
TRBC2, MUCL3, POLM, NLRP6, SH3BP2, PJA1, KCTD13, NFIC, ZC3H12B, ARHGAP28, PAX9, PEX11B, IL13, ASIC2, DIRAS3, HLA-DOB, IDS, RSBN1L, CDH3, FAT2, CETP, PLP2, TBC1D10B, PER3P1, EML3,
TRIM25, CHGA, MYOD1, ABCC1, DTX2, CROCC, PAQR4, KRTAP4-1, FHOD1, IGIP, URGCP, C1orf74, STX6, NXNL1, HOXB8, ZXDA, ATF6, SPIN4, ARHGAP20, MAP3K5, CABP7, HEPACAM, ENGASE, CAPNS2, TRAPPC11,
NDNF, CPLANE2, KCNH1, FRYL, RNF213, PADI1, HPRT1, SHISA3, MIF4GD, IL36RN, HMOX2, GPSM3, MLLT6, TMEM250, NRAD1, KCNH5, LINC00347, THUMPD2, SCRG1, TMEM100, SPG21, AHDC1, GNGT2, SLC23A3, CSNK1G1,
ETFBKMT, WFDC3, ENDOV, SLC35F2, LOC100507534, MECP2, PBX4, AHI1-DT, PRDM12, CDC42EP3, TMEM71, SMARCA2, SMC1B, OGDH, HORMAD1, TBCD, ADCY3, SPRR1A, STRA6, KIAA1755, ARHGAP23, CUL9, STRN, CCDC71L, MS4A6E,
PLEKHM1, AMER2, LOC100505635, NIPSNAP2, POU5F1P3, TEX35, HLA-B, KRTAP4-8, DMPK, GRM1, DGKI, RNF215, GRK4, LOC100128164, LOC100128993, LINC00092, PER3, MFSD11, FAM209B, IGLV1-40, DGKZ, VPS41, C2orf81, PRLH, PXT1,
SLC9A9, FBXL14, CBX7, BAG5, HOXD10, ATP11C, ACBD6, PRDM15, LOC286083, ZNF839, CEACAM4, LTBP4, RASA3, PDP1, THEM6, COX6B2, DNAAF5, OXLD1, ZFP91, PCARE, GPR137, LCK, TMEM18, TMEM132D, LOC100506790,
KLHL36, MYH2, MIR4500HG, MC1R, MMGT1, PDC, BUB3, HLA-C, MSL1, CCNO, MAX, ARF2P, TRIM44, MAPT-AS1, FAM217A, MESP1, CYB5R5, SARS1, TUBA3C, ARHGAP10, AK5, HMGCLL1, EIF2AK2, GALNT7, VCF2,
ZNF783, ARRDC2, CTBP2, TLX2, PNPLA7, COQ9, CIMIP2C, HLA-DQB1, H1-6, ARHGEF37, LOC100130111, LAMA1, CD4, HOXB4, RAD50, PSORS1C1, COQ6, NUDT14, ADAMTS20, CCR8, TRMT1L, GATD1, NSMCE3, C22orf31, ZSWIM2,
GALR3, NME9, HES2, NIN, TBR1, CACNB3, PEX11G, VEGFB, HTR1E, LOC338963, ACTRT2, SLC30A4, PROK2, CASQ2, OR8G1, ZACN, SLC25A22, VGLL1, ZNF318, GYPC, MMP25, SEMA5B, IQSEC2, P4HTM, EXOC3,
ZBTB7A, NEUROD6, DNM1P46, LOC284080, EHBP1L1, GPBAR1, SRCAP, BAALC-AS2, EFNA5, KCTD18, CTCFL, RABEP2, NPEPPS, VMA21, MRAP, PRR30, SMARCC2, LSM11, EXOC1, PRNP, LOC100506459, PTPRN, COXFA4L2, FAM218A, SV2B,
MSL3, BRD2, LOC727944, CILP2, ATAT1, SERPINA9, RGMA, MYH16, HDC, OSCP1, ZNF500, SLC22A8, HTR7P1

Gene set: HUH7
HuH-7 is a well differentiated hepatocyte derived cellular carcinoma cell line that was originally taken from a liver tumor in a 57-year-old Japanese male in 1982. The line was established by Nakabayshi, H. and Sato, J. HuH-7 is an immortal cell line of epithelial-like tumorigenic cells. It usually grow in 2D monolayers. (Experimental Factor Ontology, EFO_0005384)
